Organism: Canis lupus familiaris
Source: Gene Ontology annotations
Aspect: molecular function
Evidence codes: IEA electronic annotation; ISS sequence or structural similarity

Genes annotated directly (2):
- PTEN (phosphatase and tensin homolog): enables, ISS; IEA
- RAPGEF2 (Rap guanine nucleotide exchange factor 2): enables, ISS

Genes annotated directly: enables, IEA (45):
- ABTB3
- ADGRB1 (adhesion G protein-coupled receptor B1)
- ARHGEF16 (Rho guanine nucleotide exchange factor 16)
- ATP2B1 (ATPase plasma membrane Ca2+ transporting 1)
- ATP2B2 (ATPase plasma membrane Ca2+ transporting 2)
- ATP2B3 (ATPase plasma membrane Ca2+ transporting 3)
- ATP2B4 (ATPase plasma membrane Ca2+ transporting 4)
- CADM1 (cell adhesion molecule 1)
- CCDC88C
- CFTR (CF transmembrane conductance regulator)
- CIT (citron rho-interacting serine/threonine kinase)
- CLDN16 (claudin 16)
- CNTNAP4 (contactin associated protein family member 4)
- CRIM1 (cysteine rich transmembrane BMP regulator 1)
- CRIPT
- CXADR (CXADR Ig-like cell adhesion molecule)
- DOCK4 (dedicator of cytokinesis 4)
- EXOC4 (exocyst complex component 4)
- FZD1 (frizzled class receptor 1)
- FZD2 (frizzled class receptor 2)
- FZD3 (frizzled class receptor 3)
- FZD4 (frizzled class receptor 4)
- GPR37 (G protein-coupled receptor 37)
- GRID2 (glutamate ionotropic receptor delta type subunit 2)
- KIDINS220 (kinase D interacting substrate 220)
- KIF14 (kinesin family member 14)
- LLGL2 (LLGL scribble cell polarity complex component 2)
- LNX1 (ligand of numb-protein X 1)
- LNX2 (ligand of numb-protein X 2)
- LPAR1 (lysophosphatidic acid receptor 1)
- LPAR2 (lysophosphatidic acid receptor 2)
- MAP2K2 (mitogen-activated protein kinase kinase 2)
- MUSK (muscle associated receptor tyrosine kinase)
- NHERF1 (NHERF family PDZ scaffold protein 1)
- NSF (N-ethylmaleimide sensitive factor, vesicle fusing ATPase)
- PLEKHA2
- PRKN (parkin RBR E3 ubiquitin protein ligase)
- PSEN1 (presenilin 1)
- SHISA9 (shisa family member 9)
- SNTG2 (syntrophin gamma 2)
- SSTR2 (somatostatin receptor 2)
- TBC1D10A
- TMEM278 (transmembrane protein 278)
- TMEM88 (transmembrane protein 88)
- USHBP1 (USH1 protein network component harmonin binding protein 1)

GO term: PDZ domain binding
Binding to a PDZ domain of a protein, a domain found in diverse signaling proteins.
Identifier: GO:0030165
Synonyms: DHR-domain binding; GLGF-domain binding
Parent terms: is a protein domain specific binding
